PMC4590705-13062 2015 86 MOESM1 ESM.xlsx-Gene A - ATM-Unnamed 8 ATM
Homo sapiens, Enrichr library Rummagene kinases

Study: PMC4590705
Set type: gene sets mined from supplementary tables of open-access papers
Resource: https://rummagene.com/

Genes (11):
- PDLIM5 (PDZ and LIM domain 5)
- KCNG3 (potassium voltage-gated channel modifier subfamily G member 3)
- EVX2 (even-skipped homeobox 2)
- FRMPD4 (FERM and PDZ domain containing 4)
- MYOCD (myocardin)
- EPHA5 (EPH receptor A5)
- SLC45A3 (solute carrier family 45 member 3)
- SH3RF1 (SH3 domain containing ring finger 1)
- SLC10A7 (solute carrier family 10 member 7)
- HECW1 (HECT, C2 and WW domain containing E3 ubiquitin protein ligase 1)
- EVX1 (even-skipped homeobox 1)
